Organism: Caenorhabditis elegans
Source: Gene Ontology annotations
Aspect: molecular function
Evidence codes: IBA biological aspect of ancestor; IDA direct assay; IEA electronic annotation; ISS sequence or structural similarity

Genes annotated directly (12):
- alg-1 (Protein argonaute-1): enables, IDA PMID:22904066
- alg-2 (Protein argonaute-1): enables, IDA PMID:22904066
- drh-3 (Helicase ATP-binding domain-containing protein): enables, IDA PMID:20529861; IDA PMID:24435798
- F37A4.2 (PRKRIP1 family protein): enables, IEA; IBA
- mrpl-44 (Large ribosomal subunit protein mL44): enables, IEA
- pash-1 (DRBM domain-containing protein): enables, IBA; ISS PMID:15531879
- rde-4 (DRBM domain-containing protein): enables, IDA PMID:12110183; IDA PMID:16603715; IDA PMID:24256178; IBA
- rha-1 (ATP-dependent RNA helicase A;RNA helicase): enables, IEA; ISS
- sea-2 (Signal element on autosome protein 2): enables, IDA PMID:21471153
- sid-1 (Systemic RNA interference defective protein 1): enables, IDA PMID:26067272; IBA
- stau-1 (DRBM domain-containing protein): enables, IDA PMID:23195953; IBA
- Y48C3A.18 (Threonylcarbamoyl-AMP synthase): enables, IEA

Genes annotated directly: enables, IBA (9):
- adr-2
- C08A9.3 (SID1 transmembrane family member 1)
- C30E1.4 (SID1 transmembrane family member 1)
- chup-1 (Cholesterol uptake protein 1)
- D2005.1 (A to I editase domain-containing protein)
- let-355 (RNA helicase)
- R11H6.5 (DZF domain-containing protein)
- rle-1 (Regulation of longevity by E3 ubiquitin-protein ligase)
- zfr-1 (DZF domain-containing protein)

GO term: double-stranded RNA binding
Binding to double-stranded RNA.
Identifier: GO:0003725
Synonyms: dsRNA binding
Parent terms: is a RNA binding
